Gene set: mitochondrial respiratory chain complex I (GO:0005747)
Species: Caenorhabditis elegans
Database: WormEnrichr library GO Cellular Component AutoRIF
Set type: genes linked to the term through PubMed papers that mention both

Genes (37):
- icl-1 (Malate synthase)
- mdh-2 (Malate dehydrogenase, mitochondrial)
- cox-4 (Cytochrome c oxidase subunit 4)
- skn-1 (BZIP domain-containing protein;Protein skinhead-1)
- cox-5A (Cytochrome c oxidase subunit 5A, mitochondrial)
- nduf-7 (putative NADH dehydrogenase)
- gpd-3 (Glyceraldehyde-3-phosphate dehydrogenase 3)
- gas-1 (putative NADH dehydrogenase)
- CYTB (cytochrome b)
- bec-1 (Beclin homolog)
- sir-2.1 (NAD-dependent protein deacetylase sir-2.1)
- mdh-1 (Malate dehydrogenase, cytoplasmic)
- eat-2 (Neuronal acetylcholine receptor subunit eat-2)
- pdr-1 (E3 ubiquitin-protein ligase parkin;RBR-type E3 ubiquitin transferase;Ubiquitin-like domain-containing protein)
- acs-2 (Medium-chain acyl-CoA ligase ACSF2, mitochondrial)
- nuo-1 (NADH dehydrogenase)
- clk-2 (Telomere length regulation protein clk-2)
- nuo-6 (NADH dehydrogenase)
- nuaf-1 (putative complex I intermediate-associated protein 30, mitochondrial)
- hif-1 (Hypoxia-inducible factor 1;PAS domain-containing protein)
- acs-22 (Very long-chain fatty acid transport protein;long-chain-fatty-acid--CoA ligase)
- ND4 (NADH dehydrogenase subunit 4)
- aak-2 (5'-AMP-activated protein kinase catalytic subunit alpha-2)
- mev-1 (Succinate dehydrogenase cytochrome b560 subunit, mitochondrial)
- nhr-49 (NR LBD domain-containing protein;Nuclear hormone receptor family member nhr-49)
- isp-1 (Cytochrome b-c1 complex subunit Rieske, mitochondrial)
- gst-14 (glutathione transferase)
- daf-2 (Insulin-like receptor subunit beta;Protein kinase domain-containing protein;receptor protein-tyrosine kinase)
- djr-1.1 (Glutathione-independent glyoxalase DJR-1.1)
- gcn-2 (Eukaryotic translation initiation factor 2-alpha kinase gcn-2)
- ced-4 (Cell death protein 4)
- daf-16 (Forkhead box protein O)
- nuaf-3 (NADH dehydrogenase)
- atfs-1 (Stress activated transcription factor atfs-1)
- rsks-1 (Ribosomal protein S6 kinase beta)
- rad-8 (Reticulon-4-interacting protein 1, mitochondrial)
- K07C5.2 (NADP-dependent oxidoreductase domain-containing protein)
